Organism: Homo sapiens
Source: Harmonizome dataset DISEASES Text-mining Gene-Disease Association Evidence Scores
Set type: disease
Association: gene-disease associations from automated text-mining of biomedical literature
Measurement: association by text-mining

Genes (16):
- TACR1 (tachykinin receptor 1)
- SP100 (SP100 nuclear body protein)
- CLEC2A (C-type lectin domain family 2 member A)
- SRD5A2 (steroid 5 alpha-reductase 2)
- TAC1 (tachykinin precursor 1)
- NGFR (nerve growth factor receptor)
- FTL (ferritin light chain)
- FTH1 (ferritin heavy chain 1)
- TPO (thyroid peroxidase)
- ASRGL1 (asparaginase and isoaspartyl peptidase 1)
- MME (membrane metalloendopeptidase)
- IFNA2 (interferon alpha 2)
- IGFBP3 (insulin like growth factor binding protein 3)
- HLA-B (major histocompatibility complex, class I, B)
- NGF (nerve growth factor)
- B2M (beta-2-microglobulin)

Gene set: telogen effluvium
